SAAVR
Caenorhabditis elegans, WormBase anatomy annotations

Ring interneuron, anteriorly projecting process that runs sublaterally

Identifier: WBbt:0005001
Parent terms: is a lateral ganglion right neuron; is a SAA; is a head neuron

Genes expressed here (25):
- unc-17 (Vesicular acetylcholine transporter unc-17): WBPaper00049020
- acr-15 (Acetylcholine receptor subunit alpha-type acr-15): WBPaper00028761
- srx-3 (7TM GPCR serpentine receptor class x (Srx) domain-containing protein): WBPaper00053510
- nlp-49 (Neuropeptide-Like Protein): WBPaper00055247
- srx-113 (7TM GPCR serpentine receptor class x (Srx) domain-containing protein): uncertain, WBPaper00060815
- acc-2 (Acetylcholine-gated chloride channel subunit acc-2): uncertain, WBPaper00060815
- glr-4 (GLutamate Receptor family (AMPA)): WBPaper00004567; WBPaper00060815
- flp-7 (TPMQRSSMVRF-amide 2): WBPaper00024197; WBPaper00060815
- ndc-80 (Kinetochore protein ndc-80): WBPaper00066835
- gpa-11 (Guanine nucleotide-binding protein alpha-11 subunit): uncertain, WBPaper00060815
- lin-41 (Protein lin-41): WBPaper00061922
- pdf-1 (Pigment dispersing factor homolog pdf-1): WBPaper00041718; WBPaper00060815
- unc-42 (Homeobox protein unc-42): WBPaper00003555; WBPaper00060123; WBPaper00060815; 1 more
- ceh-9 (Homeobox protein ceh-9): WBPaper00060123; WBPaper00060815
- acc-1 (Acetylcholine-gated chloride channel subunit acc-1;Ligand-gated ion channel 50): WBPaper00049020
- knl-1 (Outer kinetochore KNL1 complex subunit knl-1): WBPaper00066835
- flp-12 (FMRF-Like Peptide): WBPaper00024197
- rig-5 (Ig-like domain-containing protein): WBPaper00033047
- syg-1 (Ig-like domain-containing protein;Synaptogenesis protein syg-1): uncertain, WBPaper00033047
- lim-4 (LIM/homeobox protein lim-4): WBPaper00003593; WBPaper00060123; WBPaper00060815
- lgc-52 (Ligand-gated ion channel 50): WBPaper00061787
- rig-6 (Contactin rig-6): WBPaper00033047
- sox-3 (Transcription factor sox-3): WBPaper00047042
- lad-2 (Ig-like domain-containing protein;Neuroglian): WBPaper00031430; WBPaper00060815
- grk-2 (G protein-coupled receptor kinase 2): WBPaper00053144

Genes expressed here: WBPaper00060123 (16):
ceh-39 ceh-58 ceh-88 ceh-74 vab-3 ceh-30 ceh-89 zfh-2 ceh-21 ceh-44 ceh-82 ceh-48 ceh-38 ceh-100 ceh-41 ceh-18

Genes expressed here: WBPaper00060815 (5):
- acr-2 (Acetylcholine receptor subunit beta-type acr-2)
- C15C8.4 (Alpha-2-macroglobulin RAP C-terminal domain-containing protein)
- gcy-2 (pseudo)
- srh-15 (Serpentine Receptor, class H)
- unc-8 (Degenerin unc-8)
